Organism: Candida albicans SC5314
Source: Gene Ontology annotations
Aspect: biological process
Evidence codes: IEA electronic annotation

Genes annotated directly (1):
- CAALFM_C604110WA (aspartate/glutamate transporter): acts upstream of or within, IEA

Further genes annotated to more specific terms (1):
- CAALFM_C403700WA (uncharacterized protein)

GO term: amino acid transmembrane import into vacuole
The directed movement of amino acids into the vacuole across the vacuolar membrane.
Identifier: GO:0032975
Synonyms: vacuolar amino acid import
Parent terms: is a amino acid transmembrane transport; is a vacuolar transmembrane transport
Child terms with annotated genes: basic amino acid transmembrane import into vacuole (2); neutral amino acid transmembrane import into vacuole (1); glutamate transmembrane import into vacuole (1); L-tyrosine transmembrane import into vacuole (1); asparagine transmembrane import into vacuole (1)
